regulation of extracellular matrix disassembly
Rattus norvegicus, Gene Ontology annotations

Any process that modulates the rate, frequency or extent of extracellular matrix disassembly. Extracellular matrix disassembly is a process that results in the breakdown of the extracellular matrix.

Identifier: GO:0010715
Synonyms: regulation of extracellular matrix breakdown; regulation of extracellular matrix degradation
Parent terms: is a regulation of extracellular matrix organization
Regulates: regulates extracellular matrix disassembly
Child terms with annotated genes: negative regulation of extracellular matrix disassembly (9); positive regulation of extracellular matrix disassembly (13)
Aspect: biological process
Evidence codes: IEA electronic annotation; IMP mutant phenotype; ISO sequence orthology; ISS sequence or structural similarity

Genes annotated directly (4):
- Ets1 (ETS proto-oncogene 1, transcription factor): involved in, IMP PMID:16738537
- Ddr1 (discoidin domain receptor tyrosine kinase 1): involved in, ISS; ISO
- Fgfr4 (fibroblast growth factor receptor 4): involved in, ISS; ISO
- Ddr2 (discoidin domain receptor tyrosine kinase 2): involved in, IEA

Further genes annotated to more specific terms (21):
- Tgfb2 (transforming growth factor, beta 2)
- Il6 (interleukin 6)
- Dpp4 (dipeptidylpeptidase 4)
- Cst3 (cystatin C)
- Mir92a1 (microRNA 92a-1)
- Meltf (melanotransferrin)
- Mir98 (microRNA 98)
- Fscn1 (fascin actin-bundling protein 1)
- Plau (plasminogen activator, urokinase)
- Gdpd2 (glycerophosphodiester phosphodiesterase domain containing 2)
- Cttn (cortactin)
- Fap (fibroblast activation protein, alpha)
- Mir92a2 (microRNA 92a-2)
- Stat3 (signal transducer and activator of transcription 3)
- Pdpn (podoplanin)
- Timp3 (TIMP metallopeptidase inhibitor 3)
- Clasp2 (cytoplasmic linker associated protein 2)
- Carmil2 (capping protein regulator and myosin 1 linker 2)
- Reck (reversion-inducing-cysteine-rich protein with kazal motifs)
- Clasp1 (cytoplasmic linker associated protein 1)
- Plaur (plasminogen activator, urokinase receptor)
